Gene set: Erythema nodosum idiopathic
Species: Homo sapiens
Database: Enrichr library Rare Diseases AutoRIF Gene Lists
Set type: genes associated with a disease
Resource: https://amp.pharm.mssm.edu/geneshot/

Genes (19):
TIMP2, CD68, IL6, EED, CD7, CIC, ABR, LEPR, PSTPIP1, MPO, C3, TNF, HLA-DRB1, GAN, SRC, CRP, CSF3R, ARC, CD19
